Organism: Candida albicans SC5314
Source: Gene Ontology annotations
Aspect: cellular component
Evidence codes: IBA biological aspect of ancestor

Genes annotated directly (2):
- CAALFM_C206090WA (uncharacterized protein): part of, IBA
- TSC2 (Tsc2p): part of, IBA

GO term: TSC1-TSC2 complex
A protein complex consisting of at least tumerin and hamartin; its formation may regulate hamartin homomultimer formation. The complex acts as a GTPase activating protein (GAP) for the small GTPase (Rheb), and inhibits the TOR signaling pathway.
Identifier: GO:0033596
Synonyms: tuberin-hamartin complex; tuberous sclerosis complex
Parent terms: is a protein-containing complex; part of cytosol
